Compound: WAY-638088
Species: Homo sapiens
Database: Probes & Drugs

Targets (8):
- LMNA (lamin A/C): biochemical pActivity 7.4
- MAPT (microtubule associated protein tau): biochemical pActivity 5.05
- NFKB1 (nuclear factor kappa B subunit 1): biochemical pActivity 5.19
- NFKB2 (nuclear factor kappa B subunit 2): biochemical pActivity 5.19
- NPC1 (NPC intracellular cholesterol transporter 1): biochemical pActivity 5.7
- PHKA2 (phosphorylase kinase regulatory subunit alpha 2): biochemical pActivity 4.55
- RAB9A (RAB9A, member RAS oncogene family): biochemical pActivity 5.8
- RELA (RELA proto-oncogene, NF-kB subunit): biochemical pActivity 5.19
